TG(20:3n6/18:1(9Z)/22:2(13Z,16Z))
Homo sapiens, Harmonizome dataset HMDB Metabolites of Enzymes

Link: http://www.hmdb.ca/metabolites/HMDB53775
Set type: metabolite
Association: protein-metabolite associations by manual literature curation
Measurement: association by literature curation

Genes (34):
DGAT2, APOC3, SLC27A1, APOB, PNPLA4, CPT1B, PNLIP, MOGAT1, MGLL, APOE, PLB1, LIPE, APOA1, P4HB, CD36, CPT2, LIPF, CETP, LIPA, PNPLA3, APOA4, LIPC, CEL, MTTP, DGAT1,
APOA5, CES1, MOGAT3, LIPG, PNLIPRP2, MOGAT2, PNLIPRP1, CPT1A, LPL
